Organism: Macaca mulatta
Source: Gene Ontology annotations
Aspect: molecular function
Evidence codes: IBA biological aspect of ancestor; IEA electronic annotation; ISS sequence or structural similarity

Genes annotated directly (5):
- ACTC1 (actin alpha cardiac muscle 1): enables, IEA
- MYH14 (myosin heavy chain 14): enables, IBA; IEA | contributes to, IEA
- MYH6 (myosin heavy chain 6): enables, IEA
- MYO1B (myosin IB): enables, IEA; IBA; ISS
- MYO9B (myosin IXB): enables, IEA

Genes annotated directly: enables, IBA (25):
MYO1E MYO1F MYO1C MYO5B MYH15 MYL6 MYO1A MYL6B MYO6 A0A5F8AER7 MYO19 MYH7B MYO1H MYO5C MYO5A MYH11 MYH13 LOC710137 MYL1 LOC697761 MYO7B MYO1G MYO1D MYO15A MYH4

Genes annotated directly: enables, IBA; IEA (5):
F6PM91, LOC719690, MYH3, MYO3A, MYO7A

Genes annotated directly: enables, IEA; IBA (4):
- MYO3B (myosin IIIB)
- MYH9 (myosin heavy chain 9)
- MYH10 (myosin heavy chain 10)
- MYO9A (myosin IXA)

Further genes annotated to more specific terms (1):
- MYO10 (myosin X)

GO term: microfilament motor activity
A motor activity that generates movement along a microfilament, driven by ATP hydrolysis.
Identifier: GO:0000146
Synonyms: actin filament motor activity; actin-activated ATPase activity; actin-dependent ATPase activity; actin-filament motor activity
Parent terms: is a cytoskeletal motor activity; is a polypeptide conformation or assembly isomerase activity; is a ATP-dependent activity
Child terms with annotated genes: plus-end directed microfilament motor activity (3)
